Organism: Mus musculus
Source: miEAA, miRWalk GO mature

microRNAs (7):
mmu-miR-17-5p, mmu-miR-324-3p, mmu-miR-15a-5p, mmu-miR-122-5p, mmu-miR-24-3p, mmu-let-7b-5p, mmu-miR-26a-5p

microRNA set: GO0048339 paraxial mesoderm development
